Organism: Caenorhabditis elegans
Source: Gene Ontology annotations
Aspect: biological process
Evidence codes: IBA biological aspect of ancestor; IEA electronic annotation

Genes annotated directly (1):
- prp-8 (Pre-mRNA-splicing factor 8 homolog): involved in, IBA; IEA

Genes annotated directly: involved in, IBA (16):
- bcas-2 (Pre-mRNA-splicing factor SPF27)
- cacn-1 (Splicing factor Cactin)
- cwc-15 (Spliceosome-associated protein CWC15 homolog)
- F10B5.2 (Protein AAR2 homolog)
- let-858 (Pre-mRNA-splicing factor CWC22 homolog)
- prp-4 (Pre-mRNA processing factor 4 (PRP4)-like domain-containing protein)
- prp-9 (Matrin-type domain-containing protein)
- sde-2 (Replication stress response regulator SDE2)
- sfa-1 (Branchpoint-bridging protein)
- sftb-1 (Splicing factor 3B subunit 1 domain-containing protein)
- sluh-7 (Pre-mRNA-splicing factor SLU7)
- snu-66 (SNU66/SART1 family protein)
- syf-2 (Pre-mRNA-splicing factor syf-2)
- T12A2.21 (uncharacterized protein)
- yju-2 (Splicing factor YJU2)
- ZK1307.9 (Coiled-coil domain-containing protein 130 homolog)

Genes annotated directly: involved in, IEA (4):
ncbp-2, prp-40, prpf-4, rbm-17

Further genes annotated to more specific terms (3):
- prp-39 (Pre-mRNA-processing factor 39)
- swp-1 (Protein SWAP;SURP motif domain-containing protein;Suppressor of white apricot N-terminal domain-containing protein)
- snrp-3 (U1 small nuclear ribonucleoprotein C)

GO term: mRNA cis splicing, via spliceosome
The joining together, after removal of an intervening sequence composed of one or more introns, of two segments of the same RNA molecule via spliceosomal catalysis to produce an mRNA composed only of exon sequences that all came from the same primary transcript.
Identifier: GO:0045292
Synonyms: nuclear mRNA cis splicing, via spliceosome
Parent terms: is a mRNA splicing, via spliceosome
Child terms with annotated genes: mRNA 5'-splice site recognition (3)
